Organism: Homo sapiens
Source: Probes & Drugs

Targets (5):
- ALDH1A1 (aldehyde dehydrogenase 1 family member A1): biochemical pActivity 4.4
- AMPC: biochemical pActivity 5.65
- NPC1 (NPC intracellular cholesterol transporter 1): biochemical pActivity 5.45
- RORC (RAR related orphan receptor C): biochemical pActivity 5.5
- SMN1 (survival of motor neuron 1, telomeric): biochemical pActivity 4.9

Compound: WAY-277822
